SRSF2 (Homo sapiens): relations recorded in curated interaction databases

SRSF2 interacts with AAR2 (BioGRID) [PMID 28515276]; ACBD3 (BioGRID) [PMID 26344197]; ADAP1 (HPRD) [PMID 12565890]; AHCYL2 (BioGRID) [PMID 33961781]; AIRE (IntAct/BioGRID) [PMID 20085707]; ALYREF (BioGRID) [PMID 15998806]; ARHGAP35 (IntAct/BioGRID) [PMID 32203420]; ARIH2 (BioGRID) [PMID 31253590]; ATP6V1F (BioGRID) [PMID 22939629]; BABAM2 (BioGRID) [PMID 35831314]; BAG6 (IntAct/BioGRID) [PMID 26496610]; BARD1 (BioGRID) [PMID 22990118]; BIRC3 (BioGRID) [PMID 30948266]; BMI1 (IntAct) [PMID 34316702]; BRD4 (BioGRID) [PMID 31239290, 35987950]; BRD7 (BioGRID) [PMID 30940648]; BTF3 (BioGRID) [PMID 26344197, 33644029]; BZW1 (BioGRID) [PMID 35831314]; CAMK1 (BioGRID) [PMID 33961781]; CAND1 (IntAct/BioGRID) [PMID 21145461]; CCDC14 (BioGRID) [PMID 34079125]; CCNF (BioGRID) [PMID 36114006]; CCNL1 (IntAct) [PMID 18216018]; CCNL2 (IntAct) [PMID 18216018]; CCT5 (BioGRID) [PMID 22939629].
SRSF2 interacts with CDC5L (BioGRID) [PMID 11101529, 35831314]; CDK6 (IntAct/BioGRID) [PMID 22094256]; CEP128 (IntAct/BioGRID) [PMID 26638075]; CEP164 (IntAct/BioGRID) [PMID 22863007, 26638075]; CEP43 (IntAct/BioGRID) [PMID 26638075]; CEP72 (BioGRID) [PMID 25416956]; CHEK1 (IntAct) [PMID 22863007]; CHTOP (IntAct) [PMID 23299939]; CIR1 (IntAct/BioGRID/HPRD) [PMID 15652350]; CIT (BioGRID) [PMID 31586073]; CNTRL (IntAct/BioGRID) [PMID 26638075]; COPE (BioGRID) [PMID 26344197]; COPS3 (BioGRID) [PMID 35831314]; COPS5 (IntAct/BioGRID) [PMID 21145461]; CPLX1 (HPRD) [PMID 14684736]; CPLX2 (HPRD) [PMID 11683997]; CSNK2A1 (IntAct/BioGRID) [PMID 22113938]; CUL1 (IntAct/BioGRID) [PMID 21145461]; CUL2 (IntAct/BioGRID) [PMID 21145461]; CUL3 (IntAct/BioGRID) [PMID 21145461, 35563538]; CUL5 (IntAct/BioGRID) [PMID 21145461]; CUL9 (BioGRID) [PMID 31343991]; CWC15 (BioGRID) [PMID 35831314]; DCAF6 (BioGRID) [PMID 36688959]; DCTN1 (IntAct/BioGRID) [PMID 26638075].
SRSF2 interacts with DDRGK1 (BioGRID) [PMID 32807901]; DDX41 (IntAct) [PMID 25920683]; DEK (BioGRID) [PMID 10908574]; DHPS (BioGRID) [PMID 33961781]; DMRTB1 (BioGRID) [PMID 34133714]; DOT1L (BioGRID) [PMID 35850772]; DSTN (BioGRID) [PMID 22939629]; DYNC1H1 (BioGRID) [PMID 35831314]; E2F1 (BIND) [PMID 12808131]; ECT2 (BioGRID) [PMID 31586073]; EED (BioGRID) [PMID 24457600]; EFTUD2 (BioGRID) [PMID 28515276]; EGFR (BioGRID) [PMID 28065597]; EHMT1 (BioGRID) [PMID 35831314]; EIF4A3 (IntAct/BioGRID) [PMID 23084401]; EIF5 (BioGRID) [PMID 26344197, 35831314]; EP300 (BioGRID) [PMID 33742100]; ESR1 (IntAct/BioGRID) [PMID 21182205, 31527615]; ESR2 (IntAct/BioGRID) [PMID 21182203, 25604459, 29509190]; EWSR1 (BioGRID) [PMID 24999758]; EZH2 (BioGRID) [PMID 36517590]; FBF1 (IntAct/BioGRID) [PMID 26638075]; FBXW7 (BioGRID) [PMID 33658012]; FUS (HPRD) [PMID 9774382]; GABARAPL2 (IntAct) [PMID 20562859].
SRSF2 interacts with GATA4 (BioGRID) [PMID 35182466]; GCN1 (BioGRID) [PMID 35831314]; GEMIN2 (HPRD) [PMID 9447963]; GOLGA2 (BioGRID) [PMID 25416956]; GPC1 (BioGRID) [PMID 27576135]; H2BC10 (BioGRID) [PMID 34079125]; H2BC3 (BioGRID) [PMID 27248496]; H2BC4 (BioGRID) [PMID 34079125]; H2BC6 (BioGRID) [PMID 34079125]; H2BC7 (BioGRID) [PMID 34079125]; H2BC8 (BioGRID) [PMID 34079125]; H4C1 (BioGRID) [PMID 30804502]; H4C11 (BioGRID) [PMID 30804502]; H4C12 (BioGRID) [PMID 30804502]; H4C13 (BioGRID) [PMID 30804502]; H4C14 (BioGRID) [PMID 30804502]; H4C15 (BioGRID) [PMID 30804502]; H4C16 (BioGRID) [PMID 30804502]; H4C2 (BioGRID) [PMID 30804502]; H4C3 (BioGRID) [PMID 30804502]; H4C4 (BioGRID) [PMID 30804502]; H4C5 (BioGRID) [PMID 30804502]; H4C6 (BioGRID) [PMID 30804502]; H4C8 (BioGRID) [PMID 30804502]; H4C9 (BioGRID) [PMID 30804502].
SRSF2 interacts with HABP4 (IntAct) [PMID 19523114]; HDAC6 (IntAct) [PMID 21157427]; HDGF (IntAct/BioGRID) [PMID 21907836]; HDLBP (BioGRID) [PMID 36244648]; HEXIM1 (BioGRID) [PMID 29845934]; HNF4A (BIND) [PMID 14988562]; HNRNPA2B1 (BioGRID) [PMID 22939629]; HNRNPDL (BioGRID) [PMID 22939629]; HNRNPM (IntAct) [PMID 20467437]; HOOK1 (BioGRID) [PMID 35831314]; HSF1 (BioGRID) [PMID 36339263]; HSPA1A (BioGRID) [PMID 22939629]; HSPA1B (BioGRID) [PMID 22939629]; HSPA7 (BioGRID) [PMID 22939629]; HSPA8 (BioGRID) [PMID 35831314]; HUWE1 (BioGRID) [PMID 25147182]; ILF2 (BioGRID) [PMID 35831314]; ITFG1 (BioGRID) [PMID 25437307]; JUN (IntAct) [PMID 25609649]; KANK2 (BioGRID) [PMID 33961781]; KAT5 (IntAct/BioGRID) [PMID 21157427]; KATNA1 (IntAct/BioGRID) [PMID 26496610]; KIAA0930 (BioGRID) [PMID 33961781]; KIF14 (BioGRID) [PMID 31586073]; KIF20A (BioGRID) [PMID 31586073].
SRSF2 interacts with KIF21A (BioGRID) [PMID 35831314]; KIF23 (BioGRID) [PMID 31586073]; KLHL20 (BioGRID) [PMID 33961781]; KRT31 (BioGRID) [PMID 25416956]; KRT40 (BioGRID) [PMID 25416956]; LARP7 (BioGRID) [PMID 29845934]; LIG4 (BioGRID) [PMID 22990118]; LRRK2 (IntAct/BioGRID) [PMID 31046837]; LZTS2 (BioGRID) [PMID 25416956]; MACROH2A1 (BioGRID) [PMID 35831314]; MAFB (BioGRID) [PMID 31822558]; MAGOH (IntAct/BioGRID) [PMID 23084401]; MAN2C1 (BioGRID) [PMID 33961781]; MAP1LC3A (IntAct) [PMID 20562859]; MAP4K2 (BioGRID) [PMID 32640226]; MAPK14 (BioGRID) [PMID 33961781]; MAPK9 (BioGRID) [PMID 33961781]; MAPT (IntAct) [PMID 35063084]; MAX (BIND) [PMID 12808131]; MEN1 (BioGRID) [PMID 35850772]; METTL14 (IntAct/BioGRID) [PMID 29507755, 36597993]; METTL3 (IntAct/BioGRID) [PMID 29507755]; MYC (BIND/BioGRID) [PMID 12808131, 35013218, 36424410]; MYCN (BioGRID) [PMID 35013218]; MYO1C (IntAct/BioGRID) [PMID 26496610].
SRSF2 interacts with NCBP1 (IntAct) [PMID 32960270]; NCF1 (BioGRID/HPRD) [PMID 16052631]; NCL (IntAct) [PMID 23353999]; NEDD8 (IntAct/BioGRID) [PMID 21145461]; NEK4 (IntAct/BioGRID) [PMID 25798074]; NHLRC2 (BioGRID) [PMID 33961781]; NLRP7 (BioGRID) [PMID 33838681]; NPHP1 (IntAct/BioGRID) [PMID 26638075]; NR2C2 (BioGRID) [PMID 30463901]; NTRK1 (BioGRID) [PMID 25921289]; NUBP2 (BioGRID) [PMID 22939629]; NUDCD2 (BioGRID) [PMID 22939629]; NXF1 (BioGRID) [PMID 15184380]; OBSL1 (BioGRID) [PMID 24711643]; ODF2 (IntAct) [PMID 35709258]; OFD1 (IntAct/BioGRID) [PMID 26638075]; PAK1 (IntAct/DIP) [PMID 17389360]; PAK4 (IntAct) [PMID 29100370]; PARN (BioGRID) [PMID 33961781]; PARP1 (BioGRID) [PMID 35013556]; PAXIP1 (BioGRID) [PMID 22990118]; PHB1 (BioGRID) [PMID 27025967]; PLCG1 (BioGRID) [PMID 33961781]; PLRG1 (BioGRID) [PMID 35831314]; PNPO (BioGRID) [PMID 33961781].
SRSF2 interacts with POC1B (IntAct/BioGRID) [PMID 26638075]; POC5 (IntAct/BioGRID) [PMID 26638075]; POLDIP3 (IntAct) [PMID 18423201]; POLR1G (HPRD) [PMID 11683387]; POLR2A (BioGRID) [PMID 26344197]; PPARGC1A (BioGRID) [PMID 10983978]; PPIE (BioGRID) [PMID 27684187]; PPP1CA (BioGRID) [PMID 35831314]; PPP1CC (BioGRID) [PMID 30344098]; PRC1 (BioGRID) [PMID 31586073]; PRCC (HPRD) [PMID 11313942]; PRKAA2 (BioGRID) [PMID 33961781]; PRKCB (IntAct/BioGRID) [PMID 31980649]; PRKD1 (IntAct/BioGRID) [PMID 31980649]; PRKDC (BioGRID) [PMID 35831314]; PRKN (BioGRID) [PMID 24244333]; PRPF19 (BioGRID) [PMID 35831314]; PRPF6 (BioGRID) [PMID 34133714]; PRPF8 (BioGRID) [PMID 28515276]; PSMA1 (BioGRID) [PMID 22939629]; PSMA5 (BioGRID) [PMID 26344197]; PSMB1 (BioGRID) [PMID 22939629]; PSMB10 (BioGRID) [PMID 35271311]; PSME3 (BioGRID) [PMID 26344197]; PTMA (BioGRID) [PMID 22939629].
SRSF2 interacts with RAD23A (BioGRID) [PMID 22939629]; RAF1 (BioGRID) [PMID 36244648]; RANGRF (BioGRID) [PMID 33961781]; RBM39 (BioGRID) [PMID 28302793]; RBMX (BioGRID) [PMID 35831314]; RC3H1 (BioGRID) [PMID 30209976]; RC3H2 (BioGRID) [PMID 30209976]; RHOBTB2 (BioGRID) [PMID 31871319]; RIOK1 (BioGRID) [PMID 21081503]; RNPS1 (IntAct/BioGRID) [PMID 17353931]; RPGRIP1L (IntAct/BioGRID) [PMID 26638075]; RPS6KB2 (BioGRID) [PMID 30320934]; RUVBL1 (BioGRID) [PMID 22939629]; SASS6 (IntAct/BioGRID) [PMID 26638075]; SBNO1 (BioGRID) [PMID 26344197]; SCAF11 (HPRD) [PMID 9447963]; SCLT1 (IntAct/BioGRID) [PMID 26638075]; SDCCAG8 (IntAct) [PMID 22863007]; SF3A2 (IntAct/BioGRID) [PMID 17332742]; SF3A3 (BioGRID) [PMID 35831314]; SF3B1 (BioGRID) [PMID 35831314]; SF3B2 (BioGRID) [PMID 35831314]; SF3B3 (BioGRID) [PMID 22939629]; SF3B4 (BioGRID) [PMID 35831314]; SFN (BioGRID) [PMID 17361185].
SRSF2 interacts with SH2D3C (IntAct/BioGRID) [PMID 31980649]; SIRT7 (BioGRID) [PMID 22586326]; SNAI1 (BioGRID) [PMID 29331416]; SNRNP70 (IntAct/BioGRID/HPRD) [PMID 8261509, 18559666, 29802200]; SNRPA (BioGRID) [PMID 35831314]; SNRPA1 (BioGRID) [PMID 35831314]; SNRPD1 (BioGRID) [PMID 35831314]; SNRPD2 (BioGRID) [PMID 35831314]; SNRPD3 (BioGRID) [PMID 35831314]; SNW1 (IntAct/BioGRID) [PMID 20467437]; SORT1 (IntAct/BioGRID) [PMID 26496610]; SREK1 (BioGRID/HPRD) [PMID 11991645, 14559993]; SRPK1 (IntAct/BioGRID) [PMID 21157427, 23602568]; SRPK2 (IntAct/BioGRID) [PMID 9472028, 19592491, 21157427, 23602568, 32707033]; SRPK3 (IntAct/BioGRID) [PMID 32707033]; SRRM1 (BioGRID) [PMID 16159877, 35831314]; SRSF1 (BioGRID) [PMID 8816452, 26344197, 35831314]; SRSF11 (BioGRID/HPRD) [PMID 8816452]; SRSF3 (IntAct/BioGRID) [PMID 22365833]; SRSF4 (IntAct/BioGRID) [PMID 22365833, 35831314]; SRSF6 (BioGRID) [PMID 35831314]; SRSF9 (BioGRID) [PMID 26344197]; STIP1 (BioGRID) [PMID 26344197]; SUB1 (BioGRID) [PMID 26344197]; TAF1 (BIND) [PMID 12808131].
SRSF2 interacts with TBC1D9 (IntAct/BioGRID) [PMID 26496610]; TCF4 (BioGRID) [PMID 25416956]; TCTN1 (IntAct/BioGRID) [PMID 26638075]; TCTN3 (IntAct/BioGRID) [PMID 26638075]; THNSL1 (BioGRID) [PMID 33961781]; TMEM126A (BioGRID) [PMID 22939629]; TNIP2 (BioGRID) [PMID 27609421]; TOP2A (BioGRID) [PMID 35831314]; TPM4 (BioGRID) [PMID 22939629]; TPR (BioGRID) [PMID 35831314]; TRA2B (IntAct/BioGRID) [PMID 22365833]; TRIM14 (BioGRID) [PMID 29053956]; TRIM25 (BioGRID) [PMID 29117863]; TRIM27 (BioGRID) [PMID 25416956]; TRIM31 (BioGRID) [PMID 34650049]; TRIM67 (BioGRID) [PMID 36215168]; TTC4 (BioGRID) [PMID 33961781]; TTN (BioGRID) [PMID 22939629]; TUBA1B (BioGRID) [PMID 35831314]; U2AF1 (IntAct/BioGRID/HPRD) [PMID 8261509, 8816452, 18559666, 22365833]; U2AF2 (BioGRID) [PMID 22939629, 26641092]; UBA2 (BioGRID) [PMID 22939629]; UBE2B (BioGRID) [PMID 22939629]; UBQLN4 (IntAct/BioGRID/HPRD) [PMID 16713569]; UBR5 (BioGRID) [PMID 31365120].
SRSF2 interacts with UFL1 (BioGRID) [PMID 32807901]; UQCC1 (BioGRID) [PMID 33961781]; USP40 (BioGRID) [PMID 35605301]; VPS16 (BioGRID) [PMID 33961781]; VPS33A (BioGRID) [PMID 33961781]; WWP2 (BioGRID) [PMID 31048545]; XPO1 (BioGRID) [PMID 22939629, 26673895]; YAF2 (BioGRID) [PMID 27684187]; YAP1 (BioGRID) [PMID 22939629, 30472188]; YTHDC1 (HPRD) [PMID 9473574]; YWHAE (BioGRID) [PMID 19608861]; ZBTB2 (BioGRID) [PMID 33301849]; ZC3H18 (IntAct/BioGRID) [PMID 29298432]; ZNF423 (IntAct) [PMID 22863007]; ZRANB1 (BioGRID) [PMID 35944360]; ZRANB2 (HPRD) [PMID 11448987]; ZRSR2 (HPRD) [PMID 9237760].
SRSF2 is in a complex with ACIN1 (CORUM) [PMID 12226669]; ALYREF (CORUM) [PMID 12226669]; AQR (CORUM) [PMID 12226669]; BCAS2 (CORUM) [PMID 11101529, 12226669]; BUD13 (CORUM) [PMID 12226669]; BUD31 (CORUM) [PMID 12226669]; BZW1 (CORUM) [PMID 11101529]; CACTIN (CORUM) [PMID 12226669]; CD2BP2 (CORUM) [PMID 12226669]; CDC40 (CORUM) [PMID 12226669]; CDC5L (CORUM) [PMID 11101529, 12226669]; CDK12 (CORUM) [PMID 12226669]; CFAP20 (CORUM) [PMID 12226669]; CIRBP (CORUM) [PMID 12226669]; CPSF6 (CORUM) [PMID 12226669]; CRNKL1 (CORUM) [PMID 12226669]; CTNNBL1 (CORUM) [PMID 12226669]; CWC15 (CORUM) [PMID 11101529, 12226669]; CWC22 (CORUM) [PMID 12226669]; DDX17 (CORUM) [PMID 12226669]; DDX23 (CORUM) [PMID 12226669]; DDX39B (CORUM) [PMID 12226669]; DDX3X (CORUM) [PMID 12226669]; DDX41 (CORUM) [PMID 12226669]; DDX46 (CORUM) [PMID 12226669].
SRSF2 is in a complex with DDX5 (CORUM) [PMID 12226669]; DHX15 (CORUM) [PMID 12226669]; DHX16 (CORUM) [PMID 12226669]; DHX38 (CORUM) [PMID 12226669]; DHX8 (CORUM) [PMID 12226669]; DHX9 (CORUM) [PMID 12226669]; DNAJC8 (CORUM) [PMID 12226669]; DYNC1H1 (CORUM) [PMID 11101529]; EFTUD2 (CORUM) [PMID 12226669]; EIF4A3 (CORUM) [PMID 12226669]; ESS2 (CORUM) [PMID 12226669]; GCN1 (CORUM) [PMID 11101529]; HSPA8 (CORUM) [PMID 11101529]; HTATSF1 (CORUM) [PMID 12226669]; IGF2BP3 (CORUM) [PMID 12226669]; IK (CORUM) [PMID 12226669]; ILF2 (CORUM) [PMID 11101529]; ISY1 (CORUM) [PMID 12226669]; LSM2 (CORUM) [PMID 12226669]; LSM3 (CORUM) [PMID 12226669]; LSM4 (CORUM) [PMID 12226669]; LSM6 (CORUM) [PMID 12226669]; LSM7 (CORUM) [PMID 12226669]; LUC7L3 (CORUM) [PMID 12226669]; MAGOH (CORUM) [PMID 12226669].
SRSF2 is in a complex with MFAP1 (CORUM) [PMID 12226669]; MOV10 (CORUM) [PMID 12226669]; MTREX (CORUM) [PMID 12226669]; NCBP1 (CORUM) [PMID 12226669]; NCBP2 (CORUM) [PMID 12226669]; NUDT21 (CORUM) [PMID 12226669]; PABPC1 (CORUM) [PMID 12226669]; PAXBP1 (CORUM) [PMID 12226669]; PLRG1 (CORUM) [PMID 11101529, 12226669]; PPIE (CORUM) [PMID 12226669]; PPIH (CORUM) [PMID 12226669]; PPIL1 (CORUM) [PMID 12226669]; PPIL2 (CORUM) [PMID 12226669]; PPIL3 (CORUM) [PMID 12226669]; PPM1D (CORUM) [PMID 11101529]; PPM1G (CORUM) [PMID 12226669]; PPP1CA (CORUM) [PMID 11101529]; PPWD1 (CORUM) [PMID 12226669]; PRKDC (CORUM) [PMID 11101529]; PRP4K (CORUM) [PMID 12226669]; PRPF18 (CORUM) [PMID 12226669]; PRPF19 (CORUM) [PMID 11101529, 12226669]; PRPF3 (CORUM) [PMID 12226669]; PRPF31 (CORUM) [PMID 12226669]; PRPF4 (CORUM) [PMID 12226669].
SRSF2 is in a complex with PRPF40A (CORUM) [PMID 12226669]; PRPF6 (CORUM) [PMID 12226669]; PRPF8 (CORUM) [PMID 12226669]; PUF60 (CORUM) [PMID 12226669]; RBM15 (CORUM) [PMID 12226669]; RBM17 (CORUM) [PMID 12226669]; RBM22 (CORUM) [PMID 12226669]; RBM25 (CORUM) [PMID 12226669]; RBM39 (CORUM) [PMID 12226669]; RBM8A (CORUM) [PMID 12226669]; RBMX (CORUM) [PMID 11101529]; RNPS1 (CORUM) [PMID 12226669]; SART1 (CORUM) [PMID 12226669]; SCAF8 (CORUM) [PMID 11101529]; SF1 (CORUM) [PMID 12226669]; SF3A1 (CORUM) [PMID 12226669]; SF3A2 (CORUM) [PMID 12226669]; SF3A3 (CORUM) [PMID 12226669]; SF3B1 (CORUM) [PMID 11101529, 12226669]; SF3B2 (CORUM) [PMID 11101529, 12226669]; SF3B3 (CORUM) [PMID 12226669]; SF3B4 (CORUM) [PMID 11101529, 12226669]; SF3B6 (CORUM) [PMID 12226669]; SFI1 (CORUM) [PMID 11101529]; SFPQ (CORUM) [PMID 11101529].
SRSF2 is in a complex with SLU7 (CORUM) [PMID 12226669]; SMNDC1 (CORUM) [PMID 12226669]; SMU1 (CORUM) [PMID 12226669]; SNRNP200 (CORUM) [PMID 12226669]; SNRNP27 (CORUM) [PMID 12226669]; SNRNP40 (CORUM) [PMID 12226669]; SNRNP70 (CORUM) [PMID 12226669]; SNRPA (CORUM) [PMID 11101529, 12226669]; SNRPA1 (CORUM) [PMID 11101529, 12226669]; SNRPB (CORUM) [PMID 12226669]; SNRPB2 (CORUM) [PMID 12226669]; SNRPC (CORUM) [PMID 12226669]; SNRPD1 (CORUM) [PMID 11101529, 12226669]; SNRPD2 (CORUM) [PMID 11101529, 12226669]; SNRPD3 (CORUM) [PMID 11101529, 12226669]; SNRPE (CORUM) [PMID 12226669]; SNRPF (CORUM) [PMID 12226669]; SNRPG (CORUM) [PMID 12226669]; SNU13 (CORUM) [PMID 12226669]; SNW1 (CORUM) [PMID 12226669]; SPEN (CORUM) [PMID 12226669]; SRRM1 (CORUM) [PMID 11101529, 12226669]; SRRM2 (CORUM) [PMID 12226669]; SRRT (CORUM) [PMID 12226669]; SRSF1 (CORUM) [PMID 11101529, 12226669].
SRSF2 is in a complex with SRSF11 (CORUM) [PMID 12226669]; SRSF3 (CORUM) [PMID 12226669]; SRSF4 (CORUM) [PMID 12226669]; SRSF5 (CORUM) [PMID 12226669]; SRSF6 (CORUM) [PMID 12226669]; SRSF7 (CORUM) [PMID 12226669]; SRSF9 (CORUM) [PMID 12226669]; SYF2 (CORUM) [PMID 12226669]; TCERG1 (CORUM) [PMID 12226669]; TCF4 (CORUM) [PMID 11101529]; TFIP11 (CORUM) [PMID 12226669]; THOC1 (CORUM) [PMID 12226669]; THOC2 (CORUM) [PMID 12226669]; THOC3 (CORUM) [PMID 12226669]; THOC5 (CORUM) [PMID 12226669]; THOC6 (CORUM) [PMID 12226669]; THOC7 (CORUM) [PMID 12226669]; TOP2A (CORUM) [PMID 11101529]; TRA2B (CORUM) [PMID 12226669]; TRIR (CORUM) [PMID 12226669]; TXNL4A (CORUM) [PMID 12226669]; U2AF1 (CORUM) [PMID 12226669]; U2AF2 (CORUM) [PMID 12226669]; U2SURP (CORUM) [PMID 12226669]; USP39 (CORUM) [PMID 12226669].
SRSF2 is in a complex with VIRMA (CORUM) [PMID 12226669]; WBP11 (CORUM) [PMID 12226669]; WTAP (CORUM) [PMID 12226669]; XAB2 (CORUM) [PMID 12226669]; ZNF207 (CORUM) [PMID 12226669].